Organism: Homo sapiens
Source: Harmonizome dataset PFOCR Pathway Figure Associations 2024
Set type: pathway
Association: protein-pathway associations extracted from figures in published literature
Measurement: association by literature curation

Genes (41):
ACTB, BCL2A1, BCL2L11, BID, BIRC3, CCNB1, CCNB2, CCND1, CCNE2, CCNG2, CDK1, CDK6, CFLAR, CHEK1, CTSD, CTSK, CTSS, DAB2IP, EIF2AK3, FOS, GTSE1, IGF1, ITPR1, LMNB1, MAP3K14,
NGF, PIK3CD, PIK3R1, PIK3R3, RRM2, SERPINE1, SESN2, SIAH1, SPTA1, THBS1, TNF, TNFRSF10A, TUBA1A, TUBA1B, TUBA1C, TUBA4A

Gene list: PMC10297881__F12
Apoptosis and p53 signaling pathway in the control compared to adipocytes, chondrocytes, neural-like cells and osteoblasts (Pathway Figure Optical Character Recognition, )
Study: PMC10297881
Link: https://pfocr.wikipathways.org/figures/PMC10297881__F12.html
